# 176 min post first-cleavage Ce

Organism: Caenorhabditis elegans
Source: WormBase development annotations

The time period encompassing the 176th minute post first cleavage at 20 Centigrade with respect to Sulston's lineage tree.

Genes expressed at this stage: WBPaper00040986 (104):
- alr-1 (Homeobox ARX homolog alr-1)
- aptf-4 (Transcription factor aptf-4)
- attf-2 (AT hook Transcription Factor family)
- attf-4 (AT hook-containing protein attf-4)
- B0310.2 (C2H2-type domain-containing protein;Putative zinc finger protein B0310.2)
- C25D7.10 (TPT domain-containing protein)
- C50F7.5 (Basic proline-rich protein)
- cdc-5L (Cell division cycle 5-like protein)
- ceh-21 (Homeobox protein ceh-21)
- ceh-27 (Homeobox domain-containing protein)
- ceh-36 (Homeobox protein ceh-36)
- ceh-41 (Homeobox domain-containing protein)
- ceh-43 (Homeobox domain-containing protein;Homeobox protein ceh-43)
- ceh-6 (Homeobox protein ceh-6)
- cep-1 (Transcription factor cep-1)
- cnd-1 (Neurogenic differentiation factor 1)
- cwn-1 (Protein Wnt-1)
- dhhc-10 (Palmitoyltransferase)
- die-1 (C2H2-type domain-containing protein)
- dpl-1 (Transcription factor dpl-1)
- dpy-31 (Zinc metalloproteinase dpy-31)
- dsl-1 (Delta-like protein dsl-1)
- eef-1A.1 (Elongation factor 1-alpha)
- egl-27 (Egg-laying defective protein 27;GATA-type domain-containing protein)
- egl-5 (Homeobox protein egl-5)
- elt-2 (Transcription factor elt-2)
- elt-6 (Transcription factor elt-6)
- end-1 (GATA-type domain-containing protein)
- eor-1 (C2H2-type domain-containing protein;Zinc finger protein)
- F16B12.6 (DUF7747 domain-containing protein)
- F21D5.9 (C2H2-type domain-containing protein)
- fkh-4 (Forkhead box protein fkh-4)
- gadr-1 (pseudo)
- glp-1 (glp-1/Notch intracellular domain)
- his-72 (Histone H3.3 type 2)
- hlh-1 (Myoblast determination protein 1 homolog)
- hlh-16 (BHLH domain-containing protein)
- hlh-3 (Helix-loop-helix protein 3)
- hmg-1.2 (High mobility group protein 1.2)
- hmg-11 (HMG)
- hnd-1 (Hand transcription factor 1)
- hsp-3 (Heat shock 70 kDa protein C)
- irx-1 (Putative iroquois-class homeodomain protein irx-1)
- isw-1 (Chromatin-remodeling complex ATPase chain isw-1)
- lin-1 (ETS domain-containing protein)
- lin-11 (Protein lin-11)
- lin-13 (Zinc finger protein lin-13)
- lin-26 (Transcription factor lin-26)
- lin-32 (Protein lin-32)
- lin-39 (Homeobox protein lin-39)
- lir-2 (C2H2-type domain-containing protein)
- lsy-27 (Zinc finger protein lsy-27)
- mab-5 (Homeobox protein mab-5)
- madf-10 (MADF domain-containing protein)
- mel-28 (Protein mel-28)
- mep-1 (MOG interacting and ectopic P-granules protein 1)
- mir-57 (ncRNA)
- mml-1 (BHLH domain-containing protein;Protein WBSCR14 homolog)
- moe-3 (CCCH-type zinc finger protein moe-3)
- myrf-2 (Myelin regulatory factor homolog 2, N-terminal)
- nfyb-1 (Nuclear transcription factor Y subunit nfyb-1)
- nhr-171 (Nuclear receptor domain-containing protein)
- nhr-2 (Nuclear hormone receptor family member nhr-2)
- nhr-23 (Nuclear hormone receptor family member nhr-23)
- nhr-25 (Nuclear hormone receptor family member nhr-25)
- nhr-49 (NR LBD domain-containing protein;Nuclear hormone receptor family member nhr-49)
- nhr-57 (Nuclear hormone receptor family member nhr-57)
- nhr-68 (NR LBD domain-containing protein;Nuclear hormone receptor family member nhr-68)
- nhr-69 (Nuclear hormone receptor family member nhr-69)
- nhr-79 (Nuclear hormone receptor family member nhr-79;Nuclear receptor domain-containing protein)
- nob-1 (Homeobox protein nob-1)
- pal-1 (Homeobox protein pal-1)
- pax-3 (Paired box protein 3 homolog)
- pbrm-1 (Bromo domain-containing protein;HMG box domain-containing protein)
- pes-1 (Forkhead box protein pes-1)
- pgp-2 (ABC-type xenobiotic transporter)
- pgp-3 (Multidrug resistance protein pgp-3)
- pha-4 (Defective pharyngeal development protein 4)
- pros-1 (Homeobox protein prospero homolog 1)
- R144.3 (C2H2-type domain-containing protein)
- rbm-26 (C3H1-type domain-containing protein;RRM domain-containing protein)
- ref-1 (Regulator of fusion ref-1)
- ref-2 (Zinc finger transcription factor ref-2)
- saeg-2 (Suppressor of activated egl-4 protein 2)
- sdc-2 (Sex determination and dosage compensation protein sdc-2)
- sdz-28 (BTB domain-containing protein)
- sdz-38 (C2H2-type domain-containing protein)
- sea-1 (T-box transcription factor 18)
- skr-8 (Skp1-related protein)
- sma-9 (Transcription factor sma-9)
- sup-37 (C2H2-type domain-containing protein)
- swsn-7 (ARID domain-containing protein;SWI/SNF chromatin remodeling complex subunit swsn-7)
- T22C8.3 (C2H2-type domain-containing protein)
- tbx-11 (Putative T-box protein 11)
- tbx-35 (T-box transcription factor tbx-35)
- tbx-38 (T-box protein 38)
- tbx-8 (T-box transcription factor tbx-8)
- tbx-9 (T-box transcription factor tbx-9)
- tlp-1 (Zinc finger protein tlp-1)
- tps-2 (Alpha,alpha-trehalose-phosphate synthase;Trehalose-6-phosphate phosphatase C-terminal domain-containing protein)
- unc-130 (Forkhead box protein unc-130)
- vab-7 (Homeobox protein vab-7)
- zip-9 (BZIP domain-containing protein)
- ZK185.1 (C2H2-type domain-containing protein;Coiled-coil domain-containing protein 52)

Identifier: WBls:0000287
Parent terms: is a occurrent; is a C. elegans life stage occurring during gastrulation; part of gastrulating embryo Ce
